Organism: Homo sapiens
Source: miEAA, GO Annotations indirect mature

microRNAs (91):
hsa-miR-7977, hsa-miR-1910-3p, hsa-miR-650, hsa-miR-4722-5p, hsa-miR-4684-5p, hsa-miR-455-3p, hsa-miR-21-5p, hsa-miR-548ag, hsa-miR-4503, hsa-miR-377-5p, hsa-miR-5582-3p, hsa-miR-4649-3p, hsa-miR-4752, hsa-miR-1827, hsa-miR-660-3p, hsa-miR-4735-5p, hsa-miR-665, hsa-miR-541-5p, hsa-miR-331-3p, hsa-miR-9-5p, hsa-miR-6801-3p, hsa-miR-7847-3p, hsa-miR-3612, hsa-miR-4478, hsa-miR-6500-3p,
hsa-miR-6841-3p, hsa-miR-570-5p, hsa-miR-151a-3p, hsa-miR-6727-3p, hsa-miR-6791-3p, hsa-miR-615-3p, hsa-miR-556-5p, hsa-miR-1914-5p, hsa-miR-25-5p, hsa-miR-129-5p, hsa-miR-6807-5p, hsa-miR-6069, hsa-miR-4521, hsa-miR-345-3p, hsa-miR-6866-5p, hsa-miR-6511a-5p, hsa-miR-548ba, hsa-miR-6516-5p, hsa-miR-7702, hsa-miR-3675-3p, hsa-miR-6858-3p, hsa-miR-658, hsa-miR-8055, hsa-miR-6780b-3p, hsa-miR-6086,
hsa-miR-1228-3p, hsa-miR-30c-5p, hsa-miR-208b-5p, hsa-miR-188-5p, hsa-miR-1247-3p, hsa-miR-30d-5p, hsa-miR-940, hsa-miR-383-3p, hsa-miR-6808-5p, hsa-miR-6771-3p, hsa-miR-1976, hsa-miR-1179, hsa-miR-6792-5p, hsa-miR-4443, hsa-miR-4775, hsa-miR-6747-3p, hsa-miR-6833-5p, hsa-miR-590-3p, hsa-miR-623, hsa-miR-6866-3p, hsa-miR-1292-3p, hsa-miR-548ai, hsa-miR-3929, hsa-miR-4279, hsa-miR-5571-5p,
hsa-miR-30a-5p, hsa-miR-4722-3p, hsa-miR-6829-3p, hsa-miR-4780, hsa-miR-7160-5p, hsa-miR-208a-5p, hsa-miR-30e-5p, hsa-miR-342-3p, hsa-miR-30b-5p, hsa-miR-520g-5p, hsa-miR-5580-3p, hsa-miR-4768-3p, hsa-miR-6499-3p, hsa-miR-1283, hsa-miR-6893-5p, hsa-miR-6810-3p

microRNA set: iron-responsive element binding (GO:0030350)
